# cellular response to cadmium ion

Organism: Xenopus tropicalis
Source: Gene Ontology annotations
Aspect: biological process
Evidence codes: ISS sequence or structural similarity

Any process that results in a change in state or activity of a cell (in terms of movement, secretion, enzyme production, gene expression, etc.) as a result of a cadmium (Cd) ion stimulus.

Genes annotated directly (1):
- sumo1 (small ubiquitin like modifier 1): acts upstream of or within, ISS

Further genes annotated to more specific terms (1):
abcb6

Identifier: GO:0071276
Synonyms: cellular response to cadmium
Parent terms: is a response to cadmium ion; is a cellular response to metal ion
Child terms with annotated genes: cellular detoxification of cadmium ion (1)
